GO term: positive regulation of transcription from RNA polymerase II promoter by galactose
Species: Candida parapsilosis CDC317
Database: Gene Ontology annotations
Description: Any process involving galactose that activates or increases the rate of transcription from an RNA polymerase II promoter.
Identifier: GO:0000435
Synonyms: up regulation of transcription from RNA polymerase II promoter by galactose; up-regulation of transcription from RNA polymerase II promoter by galactose; upregulation of transcription from RNA polymerase II promoter by galactose
Parent terms: is a positive regulation of transcription by galactose; is a regulation of transcription from RNA polymerase II promoter by galactose; is a carbon catabolite activation of transcription from RNA polymerase II promoter
Aspect: biological process
Evidence codes: ISS sequence or structural similarity

Genes annotated directly (1):
- CGA1: acts upstream of or within, ISS PMID:36723430
